Diffuse cutaneous leishmaniasis
Homo sapiens, DisGeNET, all sources

UMLS: C0085311
Class: Disease or Syndrome

Score below 0.1, mostly text-mined (22):
- IL10 (interleukin 10)
- TNF (tumor necrosis factor)
- ARG1 (arginase 1)
- CTLA4 (cytotoxic T-lymphocyte associated protein 4)
- GZMB (granzyme B)
- IFN1@ (interferon, type 1, cluster)
- IFNG (interferon gamma)
- IL1B (interleukin 1 beta)
- IL4 (interleukin 4)
- IL5 (interleukin 5)
- IL6 (interleukin 6)
- CXCL8 (C-X-C motif chemokine ligand 8)
- CD200 (CD200 molecule)
- ODC1 (ornithine decarboxylase 1)
- PPARG (peroxisome proliferator activated receptor gamma)
- CCL2 (C-C motif chemokine ligand 2)
- CCL5 (C-C motif chemokine ligand 5)
- SOAT1 (sterol O-acyltransferase 1)
- TLR2 (toll like receptor 2)
- CD274 (CD274 molecule)
- TM4SF19 (transmembrane 4 L six family member 19)
- ABCB5 (ATP binding cassette subfamily B member 5)
